GO term: intramolecular oxidoreductase activity, transposing C=C bonds
Species: Danio rerio
Database: Gene Ontology annotations
Description: Catalysis of an oxidation-reduction (redox) reaction in which the hydrogen donor and acceptor are the same molecule, one or more carbon-carbon double bonds in the molecule are rearranged, and no oxidized product appears.
Identifier: GO:0016863
Synonyms: intramolecular isomerase activity, transposing C=C bonds
Parent terms: is a intramolecular oxidoreductase activity
Child terms with annotated genes: delta(3)-delta(2)-enoyl-CoA isomerase activity (4); isopentenyl-diphosphate delta-isomerase activity (1)
Aspect: molecular function
Evidence codes: ISS sequence or structural similarity

Genes annotated directly (1):
- ehhadh (enoyl-CoA hydratase and 3-hydroxyacyl CoA dehydrogenase): enables, ISS

Further genes annotated to more specific terms (4):
- echs1 (enoyl-CoA hydratase, short chain 1)
- eci1 (enoyl-CoA delta isomerase 1)
- eci2 (enoyl-CoA delta isomerase 2)
- idi1 (isopentenyl-diphosphate delta isomerase 1)
